GO term: regulation of glucose metabolic process
Species: Caenorhabditis elegans
Database: Gene Ontology annotations
Description: Any process that modulates the rate, frequency or extent of glucose metabolism. Glucose metabolic processes are the chemical reactions and pathways involving glucose, the aldohexose gluco-hexose.
Identifier: GO:0010906
Synonyms: regulation of glucose metabolism
Parent terms: is a regulation of carbohydrate metabolic process; is a regulation of small molecule metabolic process
Regulates: regulates glucose metabolic process
Child terms with annotated genes: regulation of gluconeogenesis (5); positive regulation of glucose metabolic process (5)
Aspect: biological process
Evidence codes: IBA biological aspect of ancestor

Genes annotated directly (1):
- pdhk-2 (putative): involved in, IBA

Further genes annotated to more specific terms (5):
- scpl-3 (CTD small phosphatase-like protein 3;FCP1 homology domain-containing protein)
- aakg-2 (CBS domain-containing protein)
- aakg-3 (CBS domain-containing protein)
- aakg-4 (CBS domain-containing protein)
- aakg-1 (CBS domain-containing protein)
